Merluccius polylepis: curated Gene Ontology annotations
Source: UniProt-GOA
Evidence codes: ISS sequence or structural similarity

nucleoside triphosphate biosynthetic process (biological process, GO:0009142)
- nme2 (Nucleoside diphosphate kinase B): involved in, ISS

kinase activity (molecular function, GO:0016301)
- nme2: enables, ISS (has input L-threonine residue; has output O-phosphonato-L-threonine(2-) residue; has input L-serine residue; has output O-phospho-L-serine(2-) residue)

nucleoside diphosphate kinase activity (molecular function, GO:0004550)
- nme2: enables, ISS; enables, ISS (has input dTDP(3-); has output dTTP(4-))

protein histidine kinase activity (molecular function, GO:0004673)
- nme2: enables, ISS

cytoplasm (cellular component, GO:0005737)
- nme2: located in, ISS

nucleus (cellular component, GO:0005634)
- nme2: located in, ISS
